Organism: Homo sapiens
Source: Enrichr library Azimuth Cell Types 2021
Set type: marker genes of a cell type
Resource: https://azimuth.hubmapconsortium.org/

Genes (19):
NUCB2, CD4, TRAT1, TCF7, LEF1, FHIT, NOSIP, IL7R, MAL, CCR7, PIK3IP1, SIRPG, LTB, TSR1, ATF7IP2, LDHB, SARAF, IL23A, TSHZ2

Gene set: CD4+ Naive T CL0000895
